# IMP4

Organism: Homo sapiens
Source: miEAA, miRTarBase mature

microRNAs (86):
hsa-miR-1200, hsa-miR-128-3p, hsa-miR-1285-3p, hsa-miR-1288-5p, hsa-miR-1976, hsa-miR-216a-3p, hsa-miR-216a-5p, hsa-miR-216b-5p, hsa-miR-221-5p, hsa-miR-24-3p, hsa-miR-2682-3p, hsa-miR-3160-3p, hsa-miR-3187-5p, hsa-miR-320a-3p, hsa-miR-3680-3p, hsa-miR-3681-3p, hsa-miR-3692-5p, hsa-miR-377-5p, hsa-miR-4263, hsa-miR-4279, hsa-miR-4284, hsa-miR-4290, hsa-miR-4324, hsa-miR-4327, hsa-miR-4433a-3p,
hsa-miR-4487, hsa-miR-4505, hsa-miR-450b-5p, hsa-miR-4521, hsa-miR-4537, hsa-miR-455-3p, hsa-miR-4683, hsa-miR-4722-3p, hsa-miR-4731-5p, hsa-miR-4768-3p, hsa-miR-4786-5p, hsa-miR-4793-3p, hsa-miR-4793-5p, hsa-miR-4794, hsa-miR-498-5p, hsa-miR-500a-3p, hsa-miR-507, hsa-miR-508-5p, hsa-miR-5089-5p, hsa-miR-5189-5p, hsa-miR-541-3p, hsa-miR-544b, hsa-miR-557, hsa-miR-558, hsa-miR-5589-5p,
hsa-miR-5693, hsa-miR-5694, hsa-miR-5787, hsa-miR-6086, hsa-miR-612, hsa-miR-6134, hsa-miR-619-5p, hsa-miR-6499-3p, hsa-miR-6502-3p, hsa-miR-6504-3p, hsa-miR-6506-5p, hsa-miR-6512-3p, hsa-miR-6516-5p, hsa-miR-654-5p, hsa-miR-660-3p, hsa-miR-664a-5p, hsa-miR-6720-5p, hsa-miR-6721-5p, hsa-miR-6727-3p, hsa-miR-6747-3p, hsa-miR-6752-3p, hsa-miR-6781-3p, hsa-miR-6787-3p, hsa-miR-6791-3p, hsa-miR-6829-3p,
hsa-miR-6849-3p, hsa-miR-6860, hsa-miR-6888-5p, hsa-miR-7113-3p, hsa-miR-7160-3p, hsa-miR-766-3p, hsa-miR-767-5p, hsa-miR-7703, hsa-miR-8064, hsa-miR-8073, hsa-miR-98-5p
